Organism: Macaca mulatta
Source: Gene Ontology annotations
Aspect: biological process
Evidence codes: IBA biological aspect of ancestor; IEA electronic annotation

Genes annotated directly (5):
- TLR4 (toll like receptor 4): involved in, IBA; IEA
- LY96 (lymphocyte antigen 96): involved in, IBA; IEA
- SCARB1 (scavenger receptor class B member 1): involved in, IEA
- NR4A1 (nuclear receptor subfamily 4 group A member 1): involved in, IEA
- TREM2 (triggering receptor expressed on myeloid cells 2): involved in, IEA

GO term: detection of lipopolysaccharide
The series of events in which a lipopolysaccharide stimulus is received by a cell and converted into a molecular signal. Lipopolysaccharide is a major component of the cell wall of gram-negative bacteria.
Identifier: GO:0032497
Synonyms: detection of LPS
Parent terms: is a detection of molecule of bacterial origin; is a response to lipopolysaccharide
